Organism: Caenorhabditis elegans
Source: WormBase phenotype annotations

Genes whose perturbation gives this phenotype (42):
- air-1 (Aurora kinase): (RNAi) WBPaper00005599
- aos-1 (SUMO-activating enzyme subunit aos-1): (RNAi) WBPaper00005599
- atad-3 (ATPase family AAA domain-containing protein 3): (RNAi) WBPaper00005599
- cdl-1 (Histone RNA hairpin-binding protein): (RNAi) WBPaper00005599
- cyb-3 (G2/mitotic-specific cyclin-B3): (RNAi) WBPaper00005599
- cye-1 (G1/S-specific cyclin-E): (RNAi) WBPaper00005599
- cyk-4 (Rac GTPase-activating protein 1): (RNAi) WBPaper00005599
- cyp-31A2 (CYtochrome P450 family): (RNAi) WBPaper00005599
- dli-1 (Dynein light intermediate chain): (RNAi) WBPaper00005599
- dyn-1 (Dynamin): (RNAi) WBPaper00034638
- eftu-2 (Tr-type G domain-containing protein): (RNAi) WBPaper00005599
- goa-1 (Guanine nucleotide-binding protein G(o) subunit alpha): (RNAi) WBPaper00005878
- gpa-16 (Guanine nucleotide-binding protein alpha-16 subunit): (RNAi) WBPaper00005878
- gpr-1 (G-protein regulator 1): (RNAi) WBPaper00005599; (RNAi) WBPaper00005878
- gpr-2 (G-protein regulator 2): (RNAi) WBPaper00005599; (RNAi) WBPaper00005878
- him-10 (Kinetochore protein Nuf2 homolog): (RNAi) WBPaper00005599
- K07C11.11 (ncRNA): (RNAi) WBPaper00005599
- klp-18 (Kinesin motor domain-containing protein): (RNAi) WBPaper00005599
- knl-2 (Kinetochore null protein 2): (RNAi) WBPaper00005599
- let-99 (Protein let-99): (RNAi) WBPaper00005599
- lin-5 (Spindle apparatus protein lin-5): (RNAi) WBPaper00005599; (RNAi) WBPaper00005878
- lrr-1 (PIF1/LRR1 pleckstrin homology domain-containing protein): (RNAi) WBPaper00005599
- mex-6 (Zinc finger protein mex-6): (RNAi) WBPaper00005599
- npp-1 (Nucleoporin Nup54 alpha-helical domain-containing protein): (RNAi) WBPaper00005599
- par-1 (Serine/threonine-protein kinase par-1): (allele) WBPaper00001032
- par-2 (RING-type domain-containing protein): (allele) WBPaper00001032
- par-3 (PDZ domain-containing protein;Partitioning defective protein 3): (allele) WBPaper00001032
- par-5 (14-3-3 domain-containing protein;14-3-3-like protein 1): (allele) WBPaper00005079
- pid-3 (Protein pid-3): (RNAi) WBPaper00005599
- puf-3 (PUM-HD domain-containing protein): (RNAi) WBPaper00005599
- ran-1 (GTP-binding nuclear protein ran-1): (RNAi) WBPaper00005599
- ran-3 (Regulator of chromosome condensation): (RNAi) WBPaper00005599
- rfc-3 (Replication factor C subunit 3): (RNAi) WBPaper00005599
- rpn-9 (26S proteasome non-ATPase regulatory subunit 13): (RNAi) WBPaper00005599
- rsa-1 (Serine/threonine-protein phosphatase 2A regulatory subunit rsa-1): (RNAi) WBPaper00005599
- spd-5 (Spindle-defective protein 5): (RNAi) WBPaper00005599
- T04A8.7 (1,4-alpha-glucan branching enzyme): (RNAi) WBPaper00005599
- taf-5 (Transcription initiation factor TFIID subunit 5): (RNAi) WBPaper00005599
- tbg-1 (Tubulin gamma chain): (RNAi) WBPaper00005599
- wdr-20 (WD repeat-containing protein 20 homolog;WD_REPEATS_REGION domain-containing protein): (RNAi) WBPaper00005599
- ZK1127.5 (putative RNA 3'-terminal phosphate cyclase-like protein): (RNAi) WBPaper00005599
- zyg-11 (Early embryogenesis protein zyg-11): (RNAi) WBPaper00005599

Phenotype: P0 spindle position abnormal
Altered P0 spindle placement causes either a symmetric first division, a division in which P1 is larger than AB, or a division in which the asymmetry is exaggerated such that AB is much larger than normal.
Identifier: WBPhenotype:0001105
Parent terms: is a spindle position defective early emb
